GO term: eisosome filament
Species: Candida albicans SC5314
Database: Gene Ontology annotations
Description: A filamentous cortical structure formed, in S. pombe, by the eisosome component Pil1.
Identifier: GO:0036286
Synonyms: linear eisosome
Parent terms: is a protein-containing complex; part of cortical cytoskeleton; part of eisosome
Aspect: cellular component
Evidence codes: IBA biological aspect of ancestor; IEA electronic annotation

Genes annotated directly (2):
- LSP1 (lipid-binding protein): part of, IEA; IBA
- PIL1 (lipid-binding protein): part of, IBA
